# renal system development

Organism: Homo sapiens
Source: Harmonizome dataset GO Biological Process Annotations 2025
Set type: biological process
Association: gene-biological process associations from curated gene annotations
Measurement: association by literature curation

The process whose specific outcome is the progression of the renal system over time, from its formation to the mature structure. The renal system maintains fluid balance and contributes to electrolyte balance, acid/base balance, and disposal of nitrogenous waste products. In humans, the renal system comprises a pair of kidneys, a pair of ureters, urinary bladder, urethra, sphincter muscle and associated blood vessels. (Gene Ontology, GO_0072001)

Genes (60):
STRA6, GREB1L, CYP4A22, SULF1, IFT25, IFT54, VEGFA, ARL3, PKD1, FOXF1, INVS, ZNG1A, TCF21, GATA3, LHX1, KCTD11, WT1, FOXC1, AGXT, C1GALT1, TFAP2A, WFS1, MYOCD, ITGA8, SIX2,
GLI2, NPHP3, TGFB2, SOX17, HNF1B, PROX1, HAS2, RBP4, CYP4A11, PCSK5, WNT4, SULF2, PCSK9, PYGO2, IFT88, MMP12, ACE, SALL1, TFAP2B, HYAL2, TGFBR1, BAG6, STAT1, PAX2, CORIN,
BMP4, HELLS, PAX8, AGTR1, CENPF, SIX1, IFT27, PYGO1, CEP290, TBX18

Link: http://amigo.geneontology.org/amigo/term/GO:0072001
